Organism: Aspergillus nidulans FGSC A4
Source: Gene Ontology annotations
Aspect: molecular function
Evidence codes: IBA biological aspect of ancestor

Genes annotated directly (1):
- ANIA_03177: enables, IBA

Further genes annotated to more specific terms (7):
- ANIA_01176
- ANIA_02766 (1-phosphatidylinositol-4-phosphate 5-kinase)
- ANIA_04709 (phosphatidylinositol 3-kinase VPS34)
- ANIA_05211 (1-phosphatidylinositol-3-phosphate 5-kinase FAB1)
- ANIA_06367
- ANIA_10791 (1-phosphatidylinositol 4-kinase LSB6)
- stt4 (1-phosphatidylinositol 4-kinase STT4)

GO term: lipid kinase activity
Catalysis of the phosphorylation of a simple or complex lipid.
Identifier: GO:0001727
Parent terms: is a kinase activity
Child terms with annotated genes: ATP-dependent diacylglycerol kinase activity (1); sphingosine kinase activity (1); phosphatidylinositol kinase activity (6)
